Relations of Homo sapiens FKBP6 in curated interaction databases, through Pathway Commons

FKBP6 interacts with ACD (IntAct/BioGRID) [PMID 21044950]; ACOX3 (IntAct/BioGRID) [PMID 26186194, 28514442, 33961781]; ACTA1 (BioGRID) [PMID 33961781]; AGAP3 (IntAct/BioGRID) [PMID 26186194, 28514442, 33961781]; ALDH3A1 (IntAct/BioGRID) [PMID 32296183]; APOD (BioGRID) [PMID 33961781]; BDNF (IntAct) [PMID 32814053]; CBS (IntAct) [PMID 32814053]; CCDC198 (IntAct/BioGRID) [PMID 32296183]; CCDC88A (IntAct/BioGRID) [PMID 26186194, 28514442, 33961781]; CCND1 (BioGRID) [PMID 33961781]; CCNK (IntAct/BioGRID) [PMID 16189514]; CDC37 (IntAct/BioGRID) [PMID 25036637]; CDC37L1 (IntAct/BioGRID) [PMID 26186194, 28514442, 33961781]; CDK4 (BioGRID) [PMID 33961781]; CDK5RAP3 (IntAct/BioGRID) [PMID 25416956, 25910212, 31515488, 32296183]; CDKN1C (BioGRID) [PMID 33961781]; CFP (IntAct/BioGRID) [PMID 32296183]; CFTR (IntAct) [PMID 35156780]; CKM (BioGRID) [PMID 33961781]; CRACR2A (IntAct/BioGRID) [PMID 32296183]; DDIT4L (IntAct/BioGRID) [PMID 32296183]; DLGAP4 (IntAct/BioGRID) [PMID 32296183]; DNAAF10 (IntAct) [PMID 25036637]; ECM1 (IntAct/BioGRID) [PMID 32296183].
FKBP6 interacts with EEF1D (IntAct/BioGRID) [PMID 32296183]; EEF2K (IntAct/BioGRID) [PMID 26186194, 28514442, 33961781]; ENKD1 (IntAct/BioGRID) [PMID 32296183]; FAM107A (BioGRID) [PMID 28604741]; FAM118B (IntAct/BioGRID) [PMID 26186194, 28514442, 33961781]; FKBP8 (IntAct) [PMID 26567527]; FOXD4L6 (IntAct) [PMID 25036637]; GAPDH (IntAct/HPRD) [PMID 19001379, 32814053]; GSC2 (IntAct/BioGRID) [PMID 32296183]; HSP90AA1 (IntAct/BioGRID/HPRD) [PMID 19001379, 25036637]; HSP90AA5P (IntAct/BioGRID) [PMID 26186194, 28514442, 33961781]; HSP90AB1 (IntAct/BioGRID) [PMID 25036637]; IHO1 (IntAct/BioGRID) [PMID 25416956, 25910212, 29892012, 31515488]; IK (IntAct/BioGRID) [PMID 26186194, 28514442, 33961781]; KANK2 (IntAct/BioGRID) [PMID 32296183]; KRT75 (IntAct/BioGRID) [PMID 32296183]; KSR2 (IntAct) [PMID 25036637]; LZTS2 (IntAct/BioGRID) [PMID 25416956, 25910212, 31515488]; MAP3K1 (BioGRID) [PMID 25260751]; MEI4 (IntAct/BioGRID) [PMID 32296183]; MEOX2 (IntAct/BioGRID) [PMID 25910212, 32296183]; MYH1 (BioGRID) [PMID 33961781]; MYH4 (BioGRID) [PMID 33961781]; MYH7 (BioGRID) [PMID 33961781]; MYH8 (BioGRID) [PMID 33961781].
FKBP6 interacts with MYL1 (BioGRID) [PMID 33961781]; NME7 (IntAct/BioGRID/HPRD) [PMID 16189514, 32296183]; NTAQ1 (IntAct/BioGRID) [PMID 32296183]; OSBP (IntAct/BioGRID) [PMID 25036637, 26186194, 28514442, 33961781]; OSBP2 (BioGRID) [PMID 33961781]; PDE4A (IntAct/BioGRID) [PMID 28514442, 33961781]; PFDN2 (IntAct/BioGRID) [PMID 25036637]; PIAS2 (IntAct/BioGRID) [PMID 32296183]; PICK1 (IntAct/BioGRID) [PMID 32296183]; PIWIL4 (IntAct) [PMID 25036637]; PPIL2 (IntAct/BioGRID) [PMID 26186194, 28514442, 33961781]; PPP1R12A (IntAct/BioGRID) [PMID 26186194, 28514442, 33961781]; PPP1R12B (IntAct/BioGRID) [PMID 26186194, 28514442, 33961781]; PRMT3 (IntAct/BioGRID) [PMID 26186194, 28514442, 33961781]; PTGES3 (IntAct/BioGRID) [PMID 25036637]; PYCR3 (BioGRID) [PMID 33961781]; PYGM (BioGRID) [PMID 33961781]; RAB11FIP2 (IntAct/BioGRID) [PMID 32296183]; RGPD5 (BioGRID) [PMID 26186194]; RGPD6 (BioGRID) [PMID 26186194]; RNF4 (IntAct/BioGRID) [PMID 32296183]; RPRD1B (BioGRID) [PMID 33961781]; SAXO4 (IntAct/BioGRID) [PMID 32296183]; SIPA1L1 (IntAct/BioGRID) [PMID 26186194, 28514442, 33961781]; STUB1 (IntAct) [PMID 32814053].
FKBP6 interacts with SUMO1P1 (IntAct/BioGRID) [PMID 25416956, 25910212]; TBL1X (IntAct/BioGRID) [PMID 26186194, 28514442]; TBL1XR1 (IntAct/BioGRID) [PMID 26186194, 28514442, 33961781]; TEPSIN (IntAct/BioGRID) [PMID 32296183]; TINF2 (IntAct/BioGRID) [PMID 21044950]; TMEM9B (IntAct/BioGRID) [PMID 32296183]; TRIM55 (BioGRID) [PMID 31391242]; TRIM63 (BioGRID) [PMID 31391242]; UBA1 (IntAct) [PMID 25260751]; UBE2N (IntAct) [PMID 25260751]; UBE2V1 (IntAct) [PMID 25260751]; UBE3D (IntAct/BioGRID) [PMID 26186194, 28514442, 33961781]; URI1 (IntAct) [PMID 25036637]; USP19 (IntAct/BioGRID) [PMID 25036637, 26186194, 28514442, 33961781]; USP49 (IntAct) [PMID 25036637]; VBP1 (IntAct/BioGRID) [PMID 25036637]; VGF (BioGRID) [PMID 33961781]; WARS2 (HPRD) [PMID 16189514]; WDCP (IntAct/BioGRID) [PMID 26186194, 28514442, 33961781]; ZDHHC17 (BioGRID) [PMID 24705354]; ZNF655 (IntAct/BioGRID) [PMID 32296183].